regulation of TORC2 signaling
Rattus norvegicus, Gene Ontology annotations

Any process that modulates the frequency, rate or extent of TORC2 signaling.

Identifier: GO:1903939
Synonyms: regulation of TORC2 signal transduction
Parent terms: is a regulation of TOR signaling
Regulates: regulates TORC2 signaling
Child terms with annotated genes: negative regulation of TORC2 signaling (3); positive regulation of TORC2 signaling (8)
Aspect: biological process
Evidence codes: ISO sequence orthology

Genes annotated directly (1):
- Armh4 (armadillo-like helical domain containing 4): involved in, ISO

Shown not to apply (1):
- Pih1d1 (PIH1 domain containing 1): involved in, ISO

Further genes annotated to more specific terms (11):
Ep300, Sik3, Rps6kb1, Deptor, Akt1, Otud7b, Gsk3b, Usp9x, Nckap1l, Otud5, Tbk1
